GO term: synaptic vesicle budding from endosome
Species: Drosophila melanogaster
Database: Gene Ontology annotations
Description: Budding of synaptic vesicles during the formation of constitutive recycling vesicles from early endosomes.
Identifier: GO:0016182
Synonyms: synaptic vesicle budding involved in synaptic vesicle exocytosis
Parent terms: is a intracellular transport; is a synaptic vesicle budding; is a vesicle-mediated transport in synapse; part of synaptic vesicle recycling via endosome
Aspect: biological process
Evidence codes: IBA biological aspect of ancestor

Genes annotated directly (1):
- g (garnet): involved in, IBA
